ZNF473 (zinc finger protein 473)
Homo sapiens, ChEA3 tissue library, urinary

Content: genes co-expressed with the factor in samples of this tissue

Co-expressed genes (300):
GTF3C4, HASPIN, GEMIN4, TWNK, ZNF317, LINC02693, ZBED4, SMIM13, EXO1, PIP5K1A, NKRF, SMG8, DCLRE1A, POLR1B, BCOR, TAF5L, CRKL, SLC35F1, DCLRE1B, ORC1, SP9, IGF2BP1, DAXX, ESPL1, USP1,
ISL2, DTL, MCM2, NUP205, ERCC6L, TCOF1, MCMBP, TAF5, NDC1, INTS7, HROB, TSR1, NOP2, ZBTB39, CERS1, ZNF689, URB2, BEND4, MSH6, JPH3, RBM12, NUP188, NOC2L, MASTL, TOP3A,
NKX2-5, BORA, MDC1, CCDC117, EDC3, PLK1, FIGNL1, DHX37, NOLC1, PRRT4, FZD9, TLX3, TRIM9, LIN28B, DDIAS, DEPDC1, CDT1, PM20D2, POLD1, TMEM74, DLX4, RAB39A, NCAPH, CDC25A, HIC2,
WNT10B, JADE3, NKX3-2, SLAIN1, PHF13, NCAPD2, SCML2, MYBL2, GEMIN5, RPF2, COIL, DNAAF5, TICRR, ZNF239, KRTAP19-1, GTSE1, NPTX1, UHRF1, RFC5, MCM4, PPRC1, EN2, MCM7, LHX2, KIF4A,
CKAP2, MCM6, POLR3A, NLE1, E2F1, EFTUD2, BYSL, CDCA5, CHAF1A, WDCP, PLK4, RACGAP1, PRPF8, CDC7, NCAPD3, USP39, DPF1, MIEF1, MCM10, KPNB1, TIMELESS, LBX1, GATA4, MCM3, NCAPG,
SENP3, SPEN, STIL, CTPS1, ADNP2, FBXO5, GBX1, AARS2, BLM, DDX21, SUV39H2, CCDC28A-AS1, TTI1, NUP50, NOL11, XRCC6, PLAGL2, CDC6, CDCA2, NCAPG2, RAD54L, PFAS, BRSK2, AEN, IARS1,
LRFN1, XRCC3, XPO5, ARHGAP19, CDC23, LSM11, DHX30, ZNF416, RCC1, ZNF749, NEMP1, MARS1, CCSAP, INCENP, RIMS4, DHX34, TMEM170B, PRMT5, CDK5R1, DLX1, SENP3-EIF4A1, EPHA8, UBE2O, FOXO3B, PCGF6,
CAD, RP11-424C20.2, KIF11, RRM1, SLC35B4, CSE1L, MYBBP1A, MAZ, PRC1, NPAS1, RNF40, CDC45, SUPT16H, DNMT1, KIF2C, CKAP5, CHML, TARS1, RP11-438J1.1, NOP56, FEN1, LMNB1, SF3B3, HMX1, HRK,
PTPN11, CBX2, JPH1, SIX4, GPR180, FOXB1, TFAM, SLC25A19, OCRL, POLA2, TAF4B, UCK2, SSRP1, MAPK8IP2, NUP153, BARHL2, ZWINT, DPYSL5, SPRTN, CEP85, ENTR1, SAE1, TP73, SLC30A10, PRDM13,
TARS2, ABCE1, E2F7, DDX20, PARP1, TTK, ABCF2, SLFN11, TOPBP1, LMNB2, ZNF887P, TOP2A, FBXO28, MNX1, DHFR, GPRIN1, CCNF, RBL1, HEATR6, SRRD, GNL2, CDX2, FAXC, ELOVL4, DIS3,
MPP2, REEP2, MTNAP1, TRIP13, BIRC5, RFC2, UBE2S, ZNF282, CCNT1, E2F2, GRPEL2, SETD1A, CDK1, THAP12, FBL, DHX33, LIN9, ZBTB2, CCNA2, KIF20A, POU4F1, KHSRP, NCR3LG1, CDC25C, SKP2,
MAD2L1, ALKBH1, PAICS, KLHL11, GLO1, BUB1, TPX2, XPOT, FOXG1, PIGW, SDE2, HBS1L, FANCI, ATP5MF-PTCD1, GTPBP3, ASB7, CENPQ, EXOSC10, STIP1, EIF3B, ELK1, FOXM1, NEUROG2, ADAM11, PUSL1
